NFAT5 (nuclear factor of activated T cells 5)
Homo sapiens, ChEA3 tissue library, other lower GI

Content: genes co-expressed with the factor in samples of this tissue

Co-expressed genes (300):
AFF4 AKAP11 ADAM10 KANSL1L PFN1P2 PLEKHA8 ZNF621 RC3H2 WDR26 PHC3 MAP4K5 RASA1 FHIP2A ZBTB1 TMED8 LATS1 ZNF41 MFAP3 ATXN7 BRAF ZNF75D NUFIP2 ZFP28 MOB1B NR1D2
KLHL9 CLOCK CRYZP1 TNKS2 SLC36A4 NCOA3 RSPRY1 LTN1 DIS3 TRIM33 MAP3K2 ZKSCAN8 UBN2 RP11-192M23.1 KATNAL1 PCNX4 PRKD3 ATF2 TENT2 EIF2AK2 TMEM106B PDE6C ZBTB44 RANBP2 ZNF17
SLC35A5 RC3H1 JMY RP11-219A15.1 PPP2R5E ATP2C1 MAP4K3 RNF38 CEP120 MON2 ZNF25 ADAM17 ZNF736 ZNF107 MYSM1 MFN1 MOSPD2 ZNF655 SPAG9 ALG10B ZNF441 CHIC1 TNKS MAP3K7 EFCAB13
DDX6 RPRD1A MARCHF7 OSBPL9 MAPK8 EPC2 CBR4 MBTD1 ZBTB11 CDH12P2 XPO4 ZNF841 FBXO11 ATAD1 ZBTB33 MED13 MKLN1 SS18 ASXL2 ZNF254 PTEN RAB11FIP2 STRN PRKAR1A BTBD1
RP11-474D14.2 ANKRD61 CACNA2D1 ZNF780B CAMSAP2 TASOR SNX14 RUFY3 SOS1 ZFYVE16 RASA2 YTHDC2 UBXN7 NFYA RPS6KB1 ASB4 PTAR1 MSL2 RALGAPB GNPTAB RNF152 AEBP2 USP45 IDE CALM2P2
ZNF37A ZFX TCF12 FKTN SIRT1 FBXO30 WDR35 RBM12B ATXN1 TBC1D15 TPP2 HNRNPU CCNJ ZNF12 POT1 TRAPPC6B PSME4 HAUS6 TIGD7 DDX3X KLHL7 BNIP2 RBAK LYSMD3 UBE3A
ANGEL2 DNAJB14 CAPN7 PAPOLA DPY19L2P1 OTUD4 PTPN12 ZNF510 SLC30A6 DMTF1 RB1 BPNT2 SCFD1 MICU3 KTN1 CLK4 TAS2R14 FAM13B MANEA ZNF37BP OGA RP11-29O13.1 GGNBP1 FNTA SMC6
UBXN2B CACUL1 SLC30A7 ZNF33A PIK3C3 NCBP1 MINDY3 CCDC6 SOCS4 ZNF81 ATP11C ZNF248 RUFY2 PRKCI GLYAT GNPDA2 ZNF654 ANKRD28 PPP3CB MOB1A SAMD3 NUP58 VPS54 WWC2 TRPC1
PIAS2 ARIH1 PTPN11 ITCH IGIP N4BP2L2 PAN3 ZBTB26 ALG13 CHM RB1CC1 INTS2 FRS2 INTS8 PRTG PCDHB12 ZC3H7A CDC27 UBA6 SEC23IP IPO8 TAS2R20 USPL1 C2CD5 SMAD4
USO1 MTCYBP14 UBE4A PIK3CA RORA IKZF5 TBCEL WWP1 RNF217 DGKH RBMS1 FBXL3 GUF1 ATP6V1C1 CEP95 PRMT3 NPEPPS TUBE1 RANBP6 ZBTB21 MTX3 DDX17 GABPA HACE1 CNOT6
ZBTB41 PDS5A ZMYM2 SF3B1 SEPTIN2 WDR36 AP1G1 ZDHHC17 TRIM23 SLC7A6 ICE2 CHML ATRX BEND6 LECT2 NHLRC2 AACSP1 LARP4 PCMTD1 SAMD12 PURB ITGB1 TAB3 EPS15 NMD3
CPN2 ZFAND5 RNF138 GPR180 IPO11 ZYG11B QKI ZNF449 SPART RBM26 POLR2M OXR1 ZXDB EFCAB7 WDR75 ERI1 UBR3 MIA3 NSD3 CREB1 TMEM184C NUDT13 MTAP RMP64 SMARCAD1
